# cone-rod dystrophy 11

Organism: Caenorhabditis elegans
Source: Alliance of Genome Resources disease annotations
Evidence codes: IEA electronic annotation

A cone-rod dystrophy that has material basis in heterozygous mutation in the RAX2 gene on chromosome 19p13.

Associated genes (1):
- ceh-8 (Homeobox domain-containing protein;Homeobox protein ceh-8): implicated via orthology, IEA based on RAX2 (Hsa)

Identifier: DOID:0111018
Synonyms: CORD11
Parent terms: is a cone-rod dystrophy; is a retinitis pigmentosa
